Organism: Homo sapiens
Source: miEAA, NPInter precursor

microRNAs (1):
hsa-mir-181d

microRNA set: CTC-453G23.8
